Disease: autosomal recessive pyridoxine-refractory sideroblastic anemia 3
Species: Rattus norvegicus
Database: Alliance of Genome Resources disease annotations
Description: A sideroblastic anemia that is characterized by homozygous or compound heterozygous mutation in the GLRX5 gene on chromosome 14q32.
Identifier: DOID:0080343
Synonyms: pyridoxine-refractory sideroblastic anemia 3; SIDBA3; sideroblastic anemia-3
Parent terms: is a autosomal recessive disease; is a sideroblastic anemia
Evidence codes: IEA electronic annotation

Associated genes (1):
- Glrx5 (glutaredoxin 5): implicated via orthology, IEA based on GLRX5 (Hsa)
